Organism: Homo sapiens
Source: ChEA3 tissue library, all tissues
Content: genes co-expressed with the factor in samples of this tissue

Co-expressed genes (300):
FOLH1, STEAP2, MSMP, NKX3-1, NETO1, KLK2, SPON2, PRAC1, AR, TMPRSS2, FZD8, FOXA1, USP54, ST3GAL1, C9orf152, ACP3, PRUNE2, STEAP1, RGP1, ACACA, SLC45A3, NUPR1, EPN3, KLK4, SIM2,
NFIX, HLA-V, SORD, SPTBN2, RBM47, CANT1, MYO6, AIDA, AC079248.1, MROH7, SELENBP1, SLC30A4, ZNF585B, EEF1A2, SPATA20, PRKD1, GRB10, AC079753.4, CHPT1, KLK3, CWH43, SLC9A2, TBX3, SRMS, NCAM2,
NUMA1, MARK2, FAM9A, MME, BORCS8, FAM27E3, TM7SF2, GPR137, FGFRL1, TRPM8, CHRNA2, ADAP1, AMACR, ARFGEF3, ERGIC1, C1orf116, ABHD2, CDK19, DOP1B, RP11-40A7.2, ARHGAP6, GRHL2, RP13-1032I1.10, RP11-12A20.6, TRGV9,
CACNA1B, TARM1, BTBD19, PCNX3, FASN, GRK1, EHF, TDRD1, RP13-279N23.2, GPRIN2, PRAC2, PRR36, LRRC26, CSMD1, AMD1, CASZ1, RNF187, SSTR5, MAGEA2B, POU2AF1, SPDEF, MIA3, AC009299.4, ATXN3, AGO2,
RDH11, CLDN8, ADAM2, GOLGA2P9, HAS3, NDP, RP11-536C10.3, MAOA, MTCL2, IGSF9, ADGRF2P, MTARC1, GATA2, SIPA1L3, PPFIA2, PRRC2A, HOMER2, PLA2G4F, BCAM, HID1, EPN1, EIF4G1, PHF12, CCDC85C, RP11-814E24.1,
RASSF3, SEC16A, F2RL1, SOWAHB, FAM169BP, PIPSL, ABCC4, PPIAL4G, RP11-810K23.10, MYLK3, WNK2, FBXL17, AC026150.6, RP11-361M4.1, KCNJ6, AC013439.4, ADGRL1, ENDOD1, SLC25A10, DNASE2B, RP11-822E23.6, TTC6, TANC1, PLPP1, ADAM15,
PYCR1, MANEA, TRPV6, RP11-124L9.2, CORO1B, PRR12, TRPM4, TGM4, RP11-216M21.1, KCNN2, ZNF385B, IVD, GSG1L, BHLHA15, SORD2P, NHSL3, PLXNB3, FOXRED2, RPL7P16, MC2R, SEC24C, HMGB3P20, ENTPD2, RERE, LTBR,
FLNB, SHROOM3, ADRA1D, TBX1, SACK1H, RASEF, CHD6, GULP1, MAGEA2, PAK4, GPR153, KDELR1, LDOC1, HPN, DVL1, PODXL2, NEDD4L, ZBTB42, CREB3L4, FAAH, WDR87, ESRP2, AKT1S1, GRM2, AKAP1,
CYB561, TJP1, GTF2H2, SEPTIN7P2, HMGB1P17, CCDC125, KCNMB1, PRRC2B, APEH, RAB1B, FOSL1, SCYL1, GOLGA6L6, TRIB3, JAG2, SYNGR2, REPIN1, ARHGEF26, IL17RC, SACK1F, TTC7B, KRT26, ARHGEF37, CPSF1P1, DNAJC4,
PDE9A, HDLBP, ZFP41, MLLT1, TMEM54, PYGB, TTLL12, NDRG1, RP11-844G16.1, EEF2, ACSL3, PROM2, MAGEA3, CLDN4, DKK1, AL023806.1, ATN1, PRKACB, MAZ, TBC1D9B, HOXA13, SRCAP, CCER1, ZBTB45P2, PDP2,
NEFH, NCAPD3, TNPO2, KLC2, CHD3, PKP3, MAML3, ZNF670-ZNF695, TSSK5P, RP11-578F21.4, RAI1, MLXIP, ANO7, HMGN2P46, PTPRF, MYRIP, GOLGA6L7, CBS, KMT2D, ZNF664, RP11-823P9.3, CLUH, GOLM1, IQANK1, NBEAP1,
SSPOP, PEX10, CFAP69, KDM6A, PRR30, RP11-1023L17.2, DNAJB8, FAM27E2, CSTPP1, LTBP3, PLPPR2, DNAH8, ARHGEF16, GCN1, ST14, CLPB, CKB, EPB41L4B, HOXC12, SMKR1, FLRT2, NRARP, KCNH6, NRP1, IRAK1

Transcription factor: HOXB13 (homeobox B13)
